# plasminogen activation

Organism: Gallus gallus
Source: Gene Ontology annotations
Aspect: biological process
Evidence codes: IBA biological aspect of ancestor; IEA electronic annotation

The process in which inactive plasminogen is processed to active plasmin. This process includes cleavage at an internal Arg-Val site to form an N-terminal A-chain and C-terminal B-chain held together by a disulfide bond, and can include further proteolytic cleavage events to remove the preactivation peptide.

Genes annotated directly (6):
- FGB (fibrinogen beta chain): involved in, IEA
- FGG (fibrinogen gamma chain): involved in, IEA
- KLKB1 (kallikrein B1): involved in, IBA; IEA
- PLAT (plasminogen activator, tissue type): involved in, IEA; IBA
- PLAU (plasminogen activator, urokinase): involved in, IBA
- TMPRSS9 (transmembrane serine protease 9): involved in, IBA

Identifier: GO:0031639
Synonyms: cleavage of plasminogen to plasmin
Parent terms: is a zymogen activation
